LUC7L (Homo sapiens): relations recorded in curated interaction databases

LUC7L interacts with ACIN1 (IntAct/BioGRID) [PMID 26186194, 28514442, 33961781]; ANAPC10 (HPRD) [PMID 15383276]; ANTKMT (IntAct/BioGRID/HPRD) [PMID 16169070]; APPL1 (IntAct/BioGRID) [PMID 23414517]; ARID3A (IntAct/BioGRID) [PMID 24981860]; ARIH2 (BioGRID) [PMID 31253590]; ATF2 (BIND) [PMID 15546613]; AUH (BioGRID) [PMID 32877691]; BARD1 (BioGRID) [PMID 22990118]; BCAR1 (IntAct) [PMID 28007913]; BCLAF1 (IntAct/BioGRID) [PMID 26186194, 28514442, 33961781]; BHLHA15 (BioGRID) [PMID 33961781]; BHLHE23 (BioGRID) [PMID 33961781]; BMI1 (IntAct) [PMID 34316702]; BRD7 (BioGRID) [PMID 30940648]; C1QBP (IntAct/BioGRID) [PMID 26186194, 28514442, 32877691, 33961781]; CALM1 (BioGRID) [PMID 15840729]; CALM2 (BioGRID) [PMID 15840729]; CALM3 (BioGRID) [PMID 15840729]; CASC3 (IntAct/BioGRID) [PMID 26186194, 28514442, 33961781]; CCDC8 (BioGRID) [PMID 24711643]; CCNF (BioGRID) [PMID 36114006]; CDC5L (BioGRID) [PMID 20467437]; CHCHD10 (IntAct/BioGRID) [PMID 28514442, 33961781]; CHCHD2 (BioGRID) [PMID 33961781].
LUC7L interacts with CHCHD2P9 (IntAct) [PMID 28514442]; CHD3 (BioGRID) [PMID 28977666]; CHERP (IntAct/BioGRID) [PMID 22365833]; CHMP4C (BioGRID) [PMID 31586073]; CIT (BioGRID) [PMID 31586073]; CLASRP (IntAct/BioGRID) [PMID 26186194, 28514442, 33961781]; CLK2 (IntAct/BioGRID) [PMID 23602568, 26186194, 28514442, 33961781, 34133714]; CLK3 (IntAct/BioGRID) [PMID 26186194, 28514442, 33961781]; CMAS (IntAct/BioGRID) [PMID 26186194, 28514442]; CPSF7 (BioGRID) [PMID 26186194]; CSNK2A1 (IntAct/BioGRID) [PMID 26186194, 28514442, 33961781]; CSNK2A2 (IntAct/BioGRID) [PMID 26186194, 28514442, 33961781]; CSNK2B (BioGRID) [PMID 33961781]; CTNNBL1 (IntAct/BioGRID) [PMID 22365833]; DDRGK1 (BioGRID) [PMID 32807901]; DDX50 (IntAct/BioGRID) [PMID 26186194, 28514442, 33961781]; DDX54 (BioGRID) [PMID 33961781]; DGCR8 (BioGRID) [PMID 33961781]; DLST (IntAct/BioGRID) [PMID 29128334]; DOT1L (BioGRID) [PMID 35850772]; DPYSL2 (BioGRID) [PMID 34133714]; E2F4 (BIND) [PMID 11799067, 15525513, 15782160]; EAF1 (IntAct/BioGRID) [PMID 26186194, 28514442, 33961781]; EFTUD2 (BioGRID) [PMID 28515276]; EIF2B1 (BioGRID) [PMID 26186194].
LUC7L interacts with EIF4ENIF1 (BioGRID) [PMID 34133714]; EP300 (BioGRID) [PMID 30110629, 33742100]; ESR1 (BIND) [PMID 15345050]; ESR2 (BioGRID) [PMID 29509190]; EXD2 (BioGRID) [PMID 32877691]; FBXO25 (BioGRID) [PMID 23940030]; FBXW7 (BioGRID) [PMID 29346117, 33658012]; FGFBP1 (BioGRID) [PMID 33961781]; FOLR1 (BioGRID) [PMID 34185411]; FOXA1 (BioGRID) [PMID 27926873]; FTL (IntAct/BioGRID) [PMID 26186194, 28514442, 33961781]; FXR1 (BioGRID) [PMID 26186194]; G3BP1 (BioGRID) [PMID 26777405]; GADD45G (BIND/IntAct/BioGRID/HPRD) [PMID 15383276]; GATD3 (BioGRID) [PMID 32877691]; GPATCH8 (IntAct/BioGRID) [PMID 26186194, 28514442, 33961781]; GRSF1 (BioGRID) [PMID 32877691]; GRWD1 (BioGRID) [PMID 37689310]; GTF3C2 (BioGRID) [PMID 33961781]; H1-1 (BioGRID) [PMID 33961781]; H1-4 (BioGRID) [PMID 33961781]; H1-7 (BioGRID) [PMID 33961781]; H2AB1 (BioGRID) [PMID 33961781]; H2AC4 (BioGRID) [PMID 27248496, 33961781]; H2AC8 (BioGRID) [PMID 27248496, 33961781].
LUC7L interacts with H3-4 (BIND) [PMID 16025112]; H4C1 (BioGRID) [PMID 30804502]; H4C11 (BioGRID) [PMID 30804502]; H4C12 (BioGRID) [PMID 30804502]; H4C13 (BioGRID) [PMID 30804502]; H4C14 (BioGRID) [PMID 30804502]; H4C15 (BioGRID) [PMID 30804502]; H4C16 (BioGRID) [PMID 30804502]; H4C2 (BioGRID) [PMID 30804502]; H4C3 (BioGRID) [PMID 30804502]; H4C4 (BioGRID) [PMID 30804502]; H4C5 (BioGRID) [PMID 30804502]; H4C6 (BioGRID) [PMID 30804502]; H4C8 (BioGRID) [PMID 30804502]; H4C9 (BioGRID) [PMID 30804502]; HDLBP (BioGRID) [PMID 36244648]; HERC2 (BioGRID) [PMID 29511261]; HNRNPH1 (BioGRID) [PMID 26760575]; HNRNPL (BioGRID) [PMID 28611215]; HNRNPR (BioGRID) [PMID 26344197]; HSPA8 (BioGRID) [PMID 32687490]; IBA57 (IntAct/BioGRID) [PMID 26186194, 28514442]; IFI16 (BioGRID) [PMID 31665637]; INO80B (BioGRID) [PMID 28561026]; JMJD6 (IntAct/BioGRID) [PMID 21555454, 26186194, 28514442, 33961781].
LUC7L interacts with JUN (BIND/IntAct) [PMID 15546613, 25609649]; KBTBD6 (BioGRID) [PMID 26186194]; LARP1 (IntAct/BioGRID) [PMID 26186194, 28514442]; LBR (IntAct/BioGRID) [PMID 26186194, 28514442, 33961781]; LGI3 (BioGRID) [PMID 34133714]; LIN28A (BioGRID) [PMID 33961781]; LSM14B (IntAct/BioGRID) [PMID 26186194, 28514442, 33961781]; LUC7L2 (IntAct/BioGRID) [PMID 26186194, 28514442, 33961781, 34133714]; LUC7L3 (BioGRID) [PMID 26186194]; MAGEB2 (BioGRID) [PMID 33961781]; MAP2K2 (IntAct/BioGRID) [PMID 32707033]; MAPT (IntAct) [PMID 35063084]; MEN1 (BioGRID) [PMID 35850772]; MEPCE (IntAct/BioGRID) [PMID 26186194, 28514442, 29845934, 33961781]; METTL17 (BioGRID) [PMID 32877691]; MKRN1 (IntAct/BioGRID) [PMID 26186194, 28514442, 33961781]; MRM3 (IntAct/BioGRID) [PMID 26186194, 28514442, 33961781]; MRPL11 (BioGRID) [PMID 32877691]; MRPL35 (IntAct/BioGRID) [PMID 28514442]; MRPL46 (BioGRID) [PMID 26186194]; MRPL52 (IntAct/BioGRID) [PMID 28514442, 33961781]; MRPL58 (BioGRID) [PMID 32877691]; MRPS22 (BioGRID) [PMID 26186194]; MRPS27 (BioGRID) [PMID 26186194]; MRPS5 (BioGRID) [PMID 26186194].
LUC7L interacts with MRPS9 (BioGRID) [PMID 26186194]; MRRF (BioGRID) [PMID 32877691]; MRS2 (IntAct/BioGRID) [PMID 26186194, 28514442, 33961781]; MTG2 (BioGRID) [PMID 32877691]; MTRES1 (BioGRID) [PMID 32877691]; MYCN (BioGRID) [PMID 35013218]; NANOG (BioGRID) [PMID 26687479]; NCBP1 (IntAct/BioGRID) [PMID 28514442]; NEK7 (IntAct/BioGRID) [PMID 32707033]; NEUROG3 (BioGRID) [PMID 33961781]; NFKBIL1 (IntAct/BioGRID) [PMID 17353931, 26186194, 28514442, 33961781]; NIFK (BioGRID) [PMID 33961781]; NKAP (BioGRID) [PMID 26186194]; NKTR (IntAct/BioGRID) [PMID 26186194, 28514442, 33961781]; NLRP3 (IntAct/BioGRID) [PMID 26496610]; NOM1 (BioGRID) [PMID 33961781]; NPM1 (BioGRID) [PMID 33961781]; NR2C2 (BioGRID) [PMID 30463901]; NRDC (IntAct/BioGRID) [PMID 26186194, 28514442, 33961781]; NTRK1 (BioGRID) [PMID 25921289]; OASL (BioGRID) [PMID 30833792]; PCBP1 (BioGRID) [PMID 27684187]; PDHA1 (IntAct/BioGRID) [PMID 29128334]; PHB1 (BioGRID) [PMID 27025967]; PHF10 (IntAct/BioGRID) [PMID 26186194, 28514442, 33961781].
LUC7L interacts with PLEKHA4 (BioGRID) [PMID 31091453]; PNN (IntAct/BioGRID) [PMID 26186194, 28514442, 33961781]; POLR2A (BIND) [PMID 15899964]; PPIE (BioGRID) [PMID 27684187]; PPIG (IntAct/BioGRID) [PMID 26186194, 28514442, 33961781]; PRDX1 (BioGRID) [PMID 21988832]; PRKN (BioGRID) [PMID 35256949]; PRM2 (BioGRID) [PMID 33961781]; PRMT5 (IntAct/BioGRID) [PMID 23455924]; PRP4K (BioGRID) [PMID 26186194]; PRPF38B (IntAct/BioGRID) [PMID 26186194, 28514442, 33961781]; PRPF40A (IntAct/BioGRID) [PMID 26186194, 28514442]; PRRC2A (IntAct/BioGRID) [PMID 26186194, 28514442]; PSME3 (IntAct/BioGRID) [PMID 26186194, 28514442, 33961781]; PSME3IP1 (BioGRID) [PMID 33961781]; PTCD3 (BioGRID) [PMID 26186194]; RAD18 (BioGRID) [PMID 31076518]; RAF1 (BioGRID) [PMID 36244648]; RARA (BioGRID) [PMID 33961781]; RBBP6 (BioGRID) [PMID 26186194]; RBL2 (BIND) [PMID 15525513]; RBM23 (IntAct/BioGRID) [PMID 26186194, 28514442, 33961781]; RBM25 (BioGRID) [PMID 26186194]; RBM26 (BioGRID) [PMID 26186194]; RBM27 (IntAct/BioGRID) [PMID 26186194, 28514442, 33961781].
LUC7L interacts with RBM7 (IntAct/BioGRID) [PMID 26186194, 28514442]; RC3H1 (BioGRID) [PMID 26170170]; RC3H2 (BioGRID) [PMID 30209976]; RECQL4 (BioGRID) [PMID 26186194]; RIOK1 (BioGRID) [PMID 21081503]; RNASEH1 (IntAct/BioGRID) [PMID 26186194, 28514442, 33961781]; RNF113A (BioGRID) [PMID 35819319]; RNF151 (BioGRID) [PMID 33961781]; RNPS1 (IntAct/BioGRID) [PMID 17353931, 26186194, 28514442, 33961781]; RPL10 (BioGRID) [PMID 33961781]; RPL11 (BioGRID) [PMID 33961781]; RPL13 (BioGRID) [PMID 33961781]; RPL14 (BioGRID) [PMID 33961781]; RPL31 (BioGRID) [PMID 33961781]; RPL36AL (BioGRID) [PMID 33961781]; RPL4 (BioGRID) [PMID 33961781]; RPL7A (BioGRID) [PMID 33961781]; RPLP0 (BioGRID) [PMID 33961781]; RPS10 (BioGRID) [PMID 33961781]; RPS19 (BioGRID) [PMID 33961781]; RPS8 (BioGRID) [PMID 33961781]; RTRAF (IntAct) [PMID 24608264]; SCAF4 (IntAct/BioGRID) [PMID 26186194, 28514442, 33961781]; SETD2 (BioGRID) [PMID 26186194]; SF3B3 (BioGRID) [PMID 26344197].
LUC7L interacts with SLC15A3 (BioGRID) [PMID 30833792]; SLC16A11 (IntAct) [PMID 28666119]; SMPX (BioGRID) [PMID 26186194, 28514442]; SNCA (IntAct/BioGRID) [PMID 31980649]; SNRNP70 (BioGRID) [PMID 26344197, 29802200]; SNRPA (BioGRID) [PMID 35271311]; SNRPC (BioGRID) [PMID 35271311]; SNRPD1 (BioGRID) [PMID 26344197]; SNRPD2 (BioGRID) [PMID 26344197]; SNRPD3 (BioGRID) [PMID 26344197]; SNRPF (BioGRID) [PMID 35271311]; SNW1 (BioGRID) [PMID 20467437]; SP1 (BIND) [PMID 3040262]; SPRED1 (IntAct) [PMID 32814053]; SRPK1 (IntAct/BioGRID) [PMID 23602568, 26186194, 28514442, 33961781]; SRPK2 (IntAct/BioGRID) [PMID 23602568, 26167880, 26186194, 28514442, 32707033, 33961781 and 1 more]; SRPK3 (IntAct/BioGRID) [PMID 23602568, 32707033]; SRRM1 (BioGRID) [PMID 26186194]; SRRM2 (IntAct/BioGRID) [PMID 26186194, 28514442, 33961781]; SRRM4 (BioGRID) [PMID 34133714]; SRRT (IntAct/BioGRID) [PMID 26186194, 28514442, 33961781]; SRSF1 (IntAct/BioGRID) [PMID 28514442, 33961781, 34133714]; SRSF10 (IntAct/BioGRID) [PMID 26186194, 28514442]; SRSF11 (BioGRID) [PMID 26186194]; SRSF6 (IntAct/BioGRID) [PMID 32296183, 33961781].
LUC7L interacts with SRSF7 (IntAct/BioGRID) [PMID 32296183, 33961781]; SRSF8 (IntAct/BioGRID) [PMID 26186194, 28514442, 34133714]; SUZ12 (BioGRID) [PMID 24457600]; SYNCRIP (BioGRID) [PMID 26344197]; TADA2A (BioGRID) [PMID 20508642]; TAF1 (BIND) [PMID 12808131, 15899964, 15988478]; TCERG1 (BIND/IntAct/BioGRID) [PMID 15383276]; TFAP2A (BIND) [PMID 3040262]; THRAP3 (BioGRID) [PMID 26186194]; TNFRSF13B (BioGRID) [PMID 33961781]; TNPO3 (IntAct/BioGRID) [PMID 26186194, 28514442, 33961781, 35271311]; TRA2A (IntAct/BioGRID) [PMID 26186194, 28514442]; TRIM67 (BioGRID) [PMID 36215168]; TSC1 (IntAct/BioGRID) [PMID 21653829]; U2AF2 (BioGRID) [PMID 26186194]; UBE2I (BioGRID) [PMID 34133714]; UBE2O (IntAct/BioGRID) [PMID 26186194, 28514442, 33961781, 36273042]; UBR5 (BioGRID) [PMID 31365120]; USP50 (IntAct/BioGRID) [PMID 19615732]; VANGL1 (BioGRID) [PMID 26186194]; VANGL2 (BioGRID) [PMID 26186194]; WWP2 (BioGRID) [PMID 31048545]; XPO1 (BioGRID) [PMID 26673895]; YBX1 (BIND) [PMID 15750632]; YWHAG (IntAct/BioGRID) [PMID 36931259].
LUC7L interacts with YY1AP1 (BioGRID) [PMID 26186194]; ZBTB2 (BioGRID) [PMID 33301849]; ZC3H10 (BioGRID) [PMID 33961781]; ZC3H14 (IntAct/BioGRID) [PMID 28514442]; ZC3H18 (IntAct/BioGRID) [PMID 26186194, 28514442, 29298432, 33961781]; ZC3H3 (BioGRID) [PMID 33961781]; ZCCHC8 (BioGRID) [PMID 26186194]; ZEB1 (BIND) [PMID 15674322]; ZFP91 (IntAct/BioGRID) [PMID 26186194, 28514442, 33961781]; ZNF385C (BioGRID) [PMID 33961781]; ZNF638 (BioGRID) [PMID 26186194, 33961781]; ZRANB1 (BioGRID) [PMID 35944360]; ZRANB2 (IntAct/BioGRID) [PMID 26186194, 28514442, 33961781].